Set: PPARG (part 2 of 2)
Species: Homo sapiens
Database: Harmonizome dataset ChEA Transcription Factor Targets
Description: peroxisome proliferator-activated receptor gamma. This gene encodes a member of the peroxisome proliferator-activated receptor (PPAR) subfamily of nuclear receptors. PPARs form heterodimers with retinoid X receptors (RXRs) and these heterodimers regulate transcription of various genes. Three subtypes of PPARs are known: PPAR-alpha, PPAR-delta, and PPAR-gamma. The protein encoded by this gene is PPAR-gamma and is a regulator of adipocyte differentiation. Additionally, PPAR-gamma has been implicated in the pathology of numerous diseases including obesity, diabetes, atherosclerosis and cancer. Alternatively spliced transcript variants that encode different isoforms have been described. [provided by RefSeq, Jul 2008] (NCBI Entrez Gene Database, 5468)
Link: http://www.ncbi.nlm.nih.gov/gene/5468
Set type: transcription factor
Association: target gene-transcription factor associations from low-throughput or high-throughput transcription factor functional studies
Measurement: association by data aggregation

Genes, continued:
AEBP2, CXCR1, POLR2J, ZCCHC2, MEDAG, ADGRG7, MIR568, C14orf180, HP, PRSS36, MAPRE1, USP10, TNFRSF1A, RAP2B, THADA, POU6F1, TEDC2, PSAT1, PSMB2, PIK3C2B, SLIT3, MRPL11, VMP1, SLC7A10, GPATCH2,
CATSPERZ, MYO5C, MOB1A, RAB8B, CHMP2A, ZFP3, EXD1, ADAM23, ANKRD13C, MXD1, PGM2L1, SNX12, MIR22, MKLN1, OPLAH, TWF1, KRT8, CDC42BPA, LCP2, NTSR2, TCN2, REST, MIR874, CDK12, RFESD,
SLC16A10, RMND5A, CDC5L, KIAA0040, UBB, TLE5, CCDC18, EDNRA, APBB1IP, ZNF770, ARHGAP27, COL5A3, SLC9A3, ZFYVE21, CPVL, MGRN1, OMA1, GRK4, CTNNBIP1, PPCDC, COL6A1, ENO3, MRS2, OXSR1, SLC35D4,
NME1, ATPAF2, CSNK1E, IGF1, TTLL1, USP6NL, SOCS7, RNASE13, PSME4, TAS2R40, DUSP6, KANSL3, FBXW9, OSBPL1A, WHAMM, ZNF91, RARRES1, DPYSL4, SSR3, TMEM177, FERMT1, SSTR4, GASK1B, NHLRC4, ANKRD52,
PAH, CPM, BIN1, SLTM, MRM2, ADAT2, MAS1, DDX20, FAM180A, C2orf68, PAIP2, KPNA1, RAB11B, LZIC, CLUH, KIF5B, CILP2, GLCCI1, BCS1L, MIR148A, PGF, ZBTB24, NFE2L2, SCO1, GIN1,
UBL3, PRR16, IRF2BP2, NEB, AUP1, TMEM216, FAAP20, FBXO9, ALAS1, CNOT12, PAX3, RGS8, STK35, GFOD2, PIGL, DOCK5, PABPN1L, TCF7L2, CHKA, GLRX, SPRY2, ACRBP, S100A8, MGAT4B, PRELID3B,
SNTB2, BCL9, FOS, HECA, SOCS1, LRRFIP1, QTGAL, CDCA4, ASNS, MSANTD1, CEBPD, ANTXR2, GANAB, DOLK, P2RX7, ANAPC16, GRN, FMOD, EGR1, RNF185, CHCHD5, MLLT1, TTYH1, TNPO3, SGIP1,
PKM, TRIM7, NOA1, PTBP2, SHC4, ABCB8, CMIP, CNDP1, CBLB, SERINC5, DRAM2, ANAPC1, RBM46, MMP28, PIK3R5, MKNK1, MRPS18B, LRP2BP, ACTRT3, SRL, PCMTD2, SAMD7, DMP1, COQ2, RGMB,
SNRPD3, NDUFV1, AP3B1, DPP8, EID3, P2RX5, BSDC1, B4GALT7, LGI2, PLA2G3, PEX19, UBXN7, ARHGAP25, ZBTB5, CDC50A, RNF38, SLC7A14, MROH2A, ZYX, SYNE1, PROK1, PLSCR2, UBE2F, XIRP1, PDZD2,
UBE2S, NPY, SARS1, PIGW, NAE1, SCN2A, NOP56, ARMH1, RARA, PRLR, ENTREP1, MED23, GUCY1B2, MVK, AK2, PDS5B, HOXA1, WNT5B, RXRB, RGS13, TRA2A, CXCL1, UBE2N, ZC3H8, NIPBL,
COG6, LPGAT1, TBC1D1, MTCL2, MGST1, MAPKAP1, TRIM2, STAT4, FOSL2, MIR192, TECPR1, DNAH1, P4HA1, TMEM38B, KLF14, FMNL2, MMAA, FOXJ3, ATXN7L3B, USP29, ZBTB43, DIPK1A, PFN1, GINS3, NUP58,
SH2D4A, PARM1, HRK, PYGB, ANKRD26, WEE1, VEGFA, NDC80, SRP54, RIN2, CCR7, PSMC1, TKT, HPGD, ANGPT2, FARP1, AMD1, EDN2, GINS1, ESYT1, MCOLN1, ACAT2, H3C6, NUFIP1, TOPBP1,
ABHD13, SUN1, PAPPA2, PALB2, SH3TC1, ADRB2, DIXDC1, TMED10, TES, LSM2, ETV3, DCP1A, GBX1, DENND2A, SYPL1, FAH, EPB41L3, NGRN, EPOP, WDR47, USP28, TMEM44, MTMR14, RHOJ, PTBP3,
ZNF784, ALOXE3, CUL4A, USP37, FAM53A, TMEM174, FAM43A, PRDM2, CUEDC1, MAT2A, MTAP, KRT36, USP18, CREBRF, GPR61, SEMA6D, RASSF2, PITPNM1, TUBG1, DTNBP1, WASF2, MC2R, ANK3, SHOC2, VPS4A,
KCTD12, HSPB8, DLG1, PFKM, LKAAEAR1, PDE4B, SERF2, NAXE, ATP6V0D2, PHF23, TRIAP1, COX8BP, SLC19A2, GSAP, THRSP, PPP6R1, SP2, POLR2H, ZNF365, OAF, SPIDR, SOCS4, EIF4G1, TMEM120A, PCID2,
PIK3R1, ZNF740, EXOC2, YDJC, ACADM, VPS13C, CFLAR, DYNLT2, CPEB3, COMT, GET1, DUSP22, ANKRD34A, GLI2, CDX1, DNAH2, ZC3H12D, CA7, ODF2L, TSLIG2, SH3BGRL, CALML3, VPS8, CYTIP, MIA2,
ELK3, RIOK1, INTS2, ZP2, MAGI2, REV1, MRPL16, PPP4R2, TIPARP, GBP2, TSPO, RGL1, GATA6, PON2, MPHOSPH9, CPA3, TEX14, CUTC, COXFA4, COBLL1, YEATS4, SLC34A2, CPSF1, STIM2, RABL3,
CTU2, BAG6, EIF4EBP1, EFEMP1, PRPF6, ALDH3B2, CASP9, TNFRSF1B, TENM4, TIGD5, WDR18, TPST1, STAMBP, KGD4, SLC35F6, VPS37A, BTBD16, SOX2, CARHSP1, TBXAS1, CLIC5, SGK2, OTUD5, ALDH1A3, NDUFB2,
SLC35G1, RPS6KA4, ERLIN2, FBXO4, ZC3H15, ERCC4, HOXA6, ANK2, FAM133B, TASOR2, MALAT1, ARL15, MPC2, GBGT1, AFAP1L2, COQ10A, BNIP3, QPCT, DAXX, BAG4, TPD52, NBAS, MTHFR, CCDC124, CYB561,
AKAP6, SSH2, FITM2, CERT1, H2BC13, MIR31, SELENBP1, ANKRD55, FA2H, FRA10AC1, MAFF, NFKB2, ZNF664, KIAA1191, B3GLCT, RTRAF, BAMBI, NDUFAF4, CRY2, EMG1, SLC29A2, TGFBR2, RBBP8, KCNE2, CMKLR1,
PRKN, TAF1B, RPL38, ALAD, CLCN7, CAVIN1, ZBTB7B, FOXO3, CANT1, SERTM1, KLF9, CDK18, CTIF, PRR3, INSIG1, PNPT1, AGXT, ZNF827, WDFY2, ZNF652, FBLN2, IPO9, SSBP1, ENDOD1, RAD51AP1,
SLC15A1, DLC1, BCAS2, PLIN2, COL26A1, CRADD, ANGPTL3, RANBP3, TRAF6, COQ7, PIWIL4, LRRK2, ICE2, SFT2D3, FERRY3, CRIPT, FBXO45, SUMF1, HMGCS2, SLC3A2, GOLGA1, DCPH1, FRG1, HK2, GLUD1,
SNRNP27, TXN2, GAPT, CBY1, CEPT1, PPP4R1L, ZNF639, TSLIG3B, CYP2F1, SHISA4, COPS7B, SBK1, RPS7, ZFP37, HNRNPH1, CYP4F22, SCAND1, CLCA2, CABCOCO1, CDK3, TMBIM4, GOSR1, SLC39A1, RHEB, NR1D2,
H2BC9, AGPAT1, BID, CHPF2, KBTBD8, SLF2, TFIP11, ITGB2, LOXL1, CSTF2T, RAB3C, SARS2, POLR1D, PGRMC2, CDC50B, P3H2, CRTC1, CHPT1, IL10RA, CHP1, RTN4RL1, GPC6, STEEP1, YIPF2, ARSJ,
RB1CC1, APOF, AGO1, PTEN, PKD1L3, N4BP1, ANXA8, HAAO, MOCS1, RAMP2, LRRIQ3, MAP3K5, TMEM109, HEXD, EFNB2, SERP2, PKIG, ZBTB38, VPS13A, SMC1A, SCGB1A1, AURKA, STK11, PIK3CA, POP7,
A1BG, RASSF8, ZDHHC1, FGFR1OP2, RABAC1, RRAS2, RPL27, NFIL3, NKIRAS1, RGS14, SMOC1, LIPE, SWI5, PRKCI, HIBADH, PITPNM2, SNX22, MAB21L1, ABR, PLA2R1, SLC10A7, ITIH5, TTC33, MANSC1, INTS4,
FBXL17, ZSWIM3, C1orf159, ZFAND3, CTNNAL1, DENND6B, FCRLA, PEX11A, MINDY4, ZNF560, ATRAID, GPR156, TUBA1B, CMTM4, MMADHC, ZNF341, ACTR3, CDH3, UQCRFS1, DNAJA2, AP5S1, TMEM53, KDR, HIVEP3, MEF2D,
NCBP1, PLPBP, ONECUT3, KPNA3, BICD2, IRF4, CERS6, RWDD3, DPP9, CCDC87, MRPL39, UBTD1, ARHGAP23, SYNE2, MATN2, LRRC39, MIR760, FXN, CDC27, DUSP12, CHERP, SYVN1, KPNA2, PLAC8, HCAR1,
SEMA5A, LAPTM4A, OSR1, DOCK8, AP4M1, NLN, PCBP1, NINL, SFT2D1, TMEM129, ITSN1, ZFP36, WDR43, MRPL38, GP9, LCA5L, COPS4, RAD18, POLR3B, ARHGAP26, SLC46A2, ANKEF1, ANAPC7, NECAP1, CMTM3,
COMMD3, TIMM22, CPSF7, ASPG, SFXN1, HPGDS, FKRP, SSBP3, PDIA2, USP9X, NCKAP5L, C1RL, COL11A2, XTBD1, ZNRF4, CDH2, NBN, LRRC8D, PLPP3, KMT2E, GRM4, PLEKHM3, OLFML2A, TMX1, ADD3,
PRF1, MTARC1, ZBTB16, SLC5A7, DAAM1, LRIG2, ZNRF2, HNRNPLL, WASF1, AGBL5, FBXO22, CCNY, IMPG2, MORC2, MAPRE3, CELA3A, KMT2C, BMP2K, PTN, HLX, ADORA1, CIRSR, ABRACL, FYB1, INO80C,
LYPD3, DUSP10, PFKP, SMDT1, FBXO11, TOMM20, MBP, RBMS1, HYCC1, SNAP25, PAK3, C3orf18, CXCR4, NDUFC2, WFDC3, ELF1, MTA2, NPAS4, LRRC4, SPTY2D1, GRPEL1, TMEM45B, CABP1, C12orf71, PNRC1,
CD28, MIS18A, HDGF, FIGNL1, PPFIA4, MOCS2, ITGAE, PPID, GRIFIN, FAM76A, SMARCB1, RAB10, TMEM138, ECI2, MYBPC3, HSPG2, IFRD1, TULP3, EXOC6B, PPIL1, MME, LHX2, MTPN, ESRRA, IP6K3,
MIR30B, SIRT4, SLC38A4, SNIP1, NAF1, SHH, TIMP4, NECTIN2, GET4, XRCC1, WRN, ZNF18, CDX2, HDDC2, BLOC1S4, KDM5B, CLEC16A, PLCXD2, ACACA, PLEKHH2, FABP5, CCL26, SELE, MRAP, SPIC,
VIM, ACSBG1, PUS7L, HACE1, CCER1, MINPP1, XPO1, RNF122, CCL25, CBFA2T2, SOWAHC, LACTB2, ROCK2, CIZ1, IFT54, SLC25A28, GDA, SLC20A2, EIF1, ALG5, TNNC1, TSPAN3, DMTN, TRPM3, RALGDS,
NSFL1C, RNF4, UMPS, IPO5, MAP4K3, PRRT2, WIPI2, PDXP, IRGM, TAF11, ZC3H7A, TGFBR1, LRCH3, ZNF800, LYZ, BICC1, ZFAND2A, FGL1, PRKCH, TGFBR3, ANXA1, MBD1, BCAR3, CTSB, OSBPL11,
ABCA2, S1PR4, BANP, TASL, RIC1, POM121L2, ZFP82, AGER, FOXO1, CORO2A, TAPT1, LMBRD1, ZC3HAV1L, KLB, PRXL2C, PRR5, JAG1, TCEANC, COL27A1, TMEM140, GRK6, AURKAIP1, NCOA3, IFFO1, CSNK1A1,
GMPR, ORM2, SPARC, DGKE, ASCL4, FLOT2, TM9SF4, SUMF2, BRAF, EFCAB11, FAM117A, NUDT15, EMC2, TMCC1, DIO3OS, BCL11B, MICU2, TRIM71, EFCAB14, FAM162A, FAM151A, DNAJB12, BECN1, ACSM5, CSTF1,
ALCAM, FAM89A, FRMD4A, PDIA6, WDR5, RBPMS, PLXNA1, ADCY8, HSPD1, SLC38A6, DGAT2, SCARA5, ATP8B4, NDUFB3, CTDSPL2, TTC3, FBXO5, UQCRC1, CPA2, RPUSD4, UNC13B, BMAL1, WDR45, SFSWAP, STX18,
USP49, DNAJC24, PHF12, MRPL4, PPCS, MIR100, PPP1R12A, MRPS24, SLC4A1AP, PPP4R1, MRRF, AATF, MYO1C, DIPK1B, SCAMP3, NHERF1, TWSG1, E2F3, WDSUB1, SLC9A6, CARD10, TRIB1, COL3A1, NOL8, NOC3L,
C2CD2, PARVA, FBXW2, UPK3B, RANBP3L, TRIM27, TBCC, TRIB3, FAU, GTPBP10, THBD, MRPL49, IPPK, SCOC, HSPA9, C4B, FHIP2A, PSMF1, XRCC2, GPX1, BYSL, SPOCD1, SOCS6, TAAR9, TMPRSS6,
TMEM247, CCDC28B, COX19, IFT22, NAA20, SLC29A4, SQLE, CYTH4, LCOR, CYP21A2, NSD2, CIMIP2B, PER1, JAK3, ARHGAP12, GNAQ, TSEN2, LY6E, CHST2, PEDS1, SPRED2, TBL1X, PSMB3, ABCD1, CHMP7,
SDAD1, EMP1, TANC1, WDFY3, SP110, RAF1, CCNI, METTL8, TMEM178A, RASGRF2, KCMF1, ATP13A3, MED1, ARHGEF18, NSL1, RCC1, GCFC2, MTX2, ATXN1, HERC1, SDHAF3, CAPZA2, FEM1A, PIGP, EIF2B5,
UBA2, MRPL1, TMEM130, TNFSF4, VCPIP1, LSM3, DDAH1, ERMARD, VPS54, SLC16A11, OR2B11, GPBP1L1, MDH1, ZNF410, FNIP1, DDX10, SACM1L, MMAB, RAB18, GABRG3, CEP19, PACRG, ANGPTL2, AGPAT3, PC,
TNKS, NPLOC4, USP12, P4HB, ATP4B, KANSL1L, UNC45A, TXNL4A, SHC1, LPXN, KLHL8, EGF, RWDD1, CCDC47, MECOM, PDGFRA, SRXN1, LDLRAP1, MPDU1, SCYL2, MMD2, STAT5B, ASB2, TC2N, TMEM233,
ZNF565, OLIG2, MN1, PTPRK, FANCE, KCNG3, CDK8, LIPA, CGRRF1, PMP22, ABHD11, AHNAK, CA3, SAMD9L, APTX, WDR27, PCCB, MAP1LC3B, MGAT1, NEK7, RPL28, PSMA2, UNC119B, MPZL1, SELENOP,
LDB3, PCMT1, DHRS3, CHAF1A, PRDM1, FYTTD1, SLC38A2, DUSP15, ATP6V1H, HACL1, CX3CL1, ZNF436, PYM1, BRICD5, RET, CMTR1, NAV3, DBR1, HEY2, STYK1, EXT2, CD9, JMJD4, MAML2, KLHDC4,
CS, RRP1, WASL, ARG1, KIFC1, FGF1, TUT7, MRNIP, PUM1, TMEM39B, ZNF726, TRIM24, UCHL1, PANK1, GTF2IRD1, UCN2, PXDN, CEP85, SREK1IP1, CITED2, PLPP1, TP53RK, CPNE5, ZXDC, UBR4,
ACOT1, NOAZFP, C2orf80, RMP64, CILK1, PEX16, GARS1, COMMD7, TRIM6, DPAGT1, RNF7, ID3, CISD1, CNOT8, CTNNB1, GTF2B, ARHGAP5, TWIST2, ACTR1A, ABHD1, GCLM, GHITM, DAB2IP, SMYD5, CACNA1C,
SCAMP1, SNORA17A, COL5A2, SOCS3, STX2, PAQR3, SPG21, VPS29, LEP, ZFHX3, ARF6, PARVB, FAM131B, COG4, HIVEP2, DNAH6, DDX56, MBOAT1, PPP2R5A, PRXL2A, ZSCAN12, EPN2, RAD54B, PIGX, ESYT2,
RPS17, FUT8, IGBP1, UFD1, KDM3B, TMCO4, DPPA3, PLA2G4F, USPL1, PHF5A, NDUFB5, MRPS18C, CAPN8, NSMCE4A, SNCG, CDCA5, MYO18A, DNM3, GNL1, FLACC1, LVRN, CYP4V2, RASGEF1B, CEP250, STK36,
PSEN2, MTRR, BNIP5, PRR15L, NLRC3, ARIH2, DNAJC15, STARD3, TRAPPC11, CHID1, GRIN2B, GGNBP2, NEDD4L, CCNL1, ERCC6L2, SREK1, SNAPC3, GTPBP1, CPT2, LPIN3, TFAP4, IMMP1L, UCK1, CENPV, INHBA,
BRAP, C2orf42, BRDT, CBL, ING3, CEP57L1, RIGI, MIR103A2, SRD5A3, HELB, MC3R, ELOVL6, TBX18, KCTD10, P2RY1, MTMR3, STEAP3, THRAP3, CWF19L1, VPS37B, STK38, HOXC8, BCAT2, SNX30, CLRN2,
SBDS, NCOA1, HDAC4, PEX10, TP53INP2, PTPDC1, UTP6, MEF2B, ACE2, OSGIN2, PPIL6, ANXA2, ROR2, ADAMTS15, ANAPC10, DNTTIP2, ELOC, NID1, ALMS1, ORMDL3, SERPINA3, TPD52L2, TRPS1, ACADVL, MIR410,
JARID2, B4GALNT3, ALDH16A1, MRTFB, ARMC6, GLIPR1L2, RESF1, TSPAN12, DERA, CRCP, ANXA3, FEM1C, SEPTIN9, CCNB2, PLRG1, TRPV3, SCPEP1, IGHMBP2, DENND4B, MPG, MAD1L1, CAGE1, BAHD1, NFE2L1, ABCA9,
HRH2, SLC39A7, ATP6V0D1, C11orf52, CTNND1, FRMD4B, RNASEH2A, ZAN, HIC1, ZNF395, CRIM1, NEURL1B, RMND1, NSMCE2, CHST12, ZSCAN26, CLDN12, ZNF608, NOP2, IDE, JADE2, SNRPC, DTL, TNNT1, UBE2I,
MAP3K8, HAUS8, BDH1, GCNT2, B9D1, FGFRL1, MOCS3, MSMO1, NOXRED1, MCF2L, MIDN, PLA2G15, NLRP4, HNRNPA1, GSDMA, ARPC2, LCP1, MICOS10, CDIN1, IFI16, RCL1, ZFYVE19, SUMO2, UBE2G2, ACOT2,
ENY2, HPRT1, PABPN1, NDUFB7, SRSF4, MYADM, PGPEP1, TPT1, DRC3, CD80, CCT6A, SPPL2B, SEPTIN5, SNX10, TMPRSS7, PBX3, INA, SNX6, B3GNT9, DGKZ, SESN3, EIF1B, PIP5K1B, PTP4A2, KCNK16,
LPCAT3, FABP3, UBAC2, PREX1, PLEKHO1, BMPER, MAPK8IP1, LONRF2, TLE3, OSBPL3, ZNF106, HEMK2, NSMCE1, PRNP, SRSF3, GSTT2, ZNF24, COX15, C1QL1, GRAP2, SAMD4B, ETV6, EIF2AK1, ZEB2, GALNT2,
CDH18, CLSTN3, AIP, UVRAG, CPED1, TATDN2, GFOD1, IMMP2L, NAPEPLD, SALL2, MRPS6, PPP6R2, RAP1GDS1, PAPOLA, MAIP1, TMEM38A, GNE, COL12A1, RIMS3, C1orf185, CDH13, CCDC73, MEX3A, PODXL2, ARHGAP1,
PTPRA, PTGIS, PIK3R6, ADAM17, NAA25, RUFY4, CCDC80, NFATC1, PLEKHA3, RAP2A, ITGB5, REEP3, TEX2, CNEP1R1, FBXL14, TEDDM1, ING4, ANKRD28, TSGA10, NEDD9, CTLA4, NOD2, CLPX, GPR146, MCL1,
KLF6, RNF8, RACK1, COA7, COPS6, OR2F1, CROT, MAN1C1, ADCY6, THBS1, POLA2, RNF144B, HNRNPA0, TRAF3IP2, PDPK1, MBNL1, SLC17A5, HIF1A, ACSF3, USP47, LSM14A, DIRAS2, EXOSC8, ZNF442, LAX1,
BRF2, DPH3, KRT80, S1PR3, RAB13, PPP1R3C, TBC1D22A, OR2AG2, ROR1, SLC23A2, EPCAM, SYT2, CD37, NAA10, APOC1, SMCR8, GGCT, SLC25A20, RAB7A, SNN, PLEKHB1, COMMD10, AIFM2, APLF, RNF11,
PIAS1, LMNA, XDH, PIK3CD, POP4, RIPPLY3, PHF20, VGF, ZNF277, RGCC, FNBP4, GPRC5C, ALDH3B1, RNF144A, AMPD3, TTC9C, PARP6, MLXIPL, ASXL1, COP1, CTNNBL1, SEMA5B, SLC22A12, TENT4A, C11orf71,
RPS6KL1, SACK1A, MDC1, UBE2V1, ABRAXAS1, MED20, KCNA2, RASSF5, SRGAP3, PLEKHM2, XPA, ERRFI1, FBXW11, UBD, TEF, MAGI1, CLPP, LURAP1L, MYLK4, FIGN, TTLL8, CDC40, ADAMTS10, HNRNPA2B1, GSTP1,
SSH1, GAK, BMP7, ACCS, ACTR6, AHCYL1, GLTP, N4BP2L1, ETNK1, GLIS3, SHQ1, SNORA65, TFG, GAS2L3, ENO1, CSE1L, SEMA3D, ACBD4, RBM47, TRAPPC4, MLF2, TMEM121B, FAM217A, TOP1, VDAC3,
CCDC175, TMEM170B, CYP2U1, PLAAT3, CEP78, SIGLEC1, RBAK, FHL2, B4GALT1, FAM234B, DYRK3, ACP2, PNISR, PCYT2, SSC4D, LTBP2, FTSJ1, RANBP2, UBE2K, INTS3, SEPTIN2, HAPSTR1, EIF3F, ULK1, PHYH,
RUSC2, SNX7, PSMC5, CC2D1B, ZFP36L1, PRPF38B, HRCT1, ATXN3, ZNF213, TACC1, DPM1, SMARCC1, C19orf12, SERPINH1, USP46, ABCB4, IER2, PCNX4, DNAAF5, DUSP1, CREB3L1, WDR77, B3GALNT2, ZNF559-ZNF177, CNKSR3,
SNX5, NEK2, ZNF239, ADAM1A, ZBTB2, PMEPA1, AMOTL2, LPAR5, MAPKAPK2, DTX4, DCAKD, SEC16B, RAB21, MCPH1, DLG2, EFCAB7, PLIN1, ASTN2, RPS21, CEP95, LRRC27, TMED3, PTMA, API5, ILRUN,
NDUFA10, RPAP3, DNAJA4, DUSP4, FNDC8, KIAA0232, SDHC, ING1, SERPINB7, MAPK14, THOC1, CHIT1, HDAC2, ZNFX1, SRFBP1, ZNF335, LBR, STX7, CRTC2, TOMM7, RUNX1, NEMP1, SMO, NOD1, SRSF2,
EFNA5, KDM4A, DHRS7, PLIN5, TYW1, TAOK3, NAA30, GANC, MCAT, COQ10B, RNF114, PMS2, KIF13A, TNN, SRPK2, PCED1B, KLHL25, TGM2, CCL2, LENEP, DCAF10, CSF2RBP1, RNF20, NEUROD2, TSSK6,
ALG9, BSCL2, MXI1, WDR12, SIT1, CUL5, ODC1, TMED4, TSC22D2, VKORC1L1, ARPC5, SP7, SIK2, CIBAR2, GPR19, PJA1, MSRB3, AKAP1, BTG2, LNPEP, ZBTB39, AIRE, RBM33, EIF4H, NAIF1,
GDAP1L1, SLCO2B1, PDE4DIP, CDK19, IFIH1, KDM4C, UFSP2, TTC9B, TMX4, NCOR1, FAM181B, SLC41A2, C22orf23, MC1R, DCUN1D2, RHOT1, R3HCC1L, FMC1, SIPA1L1, LAMC2, RBSN, CDC7, MAP3K1, SVOP, KIF3C,
ARHGAP29, PDIA4, LOC102723545, SHPRH, DCLRE1B, CDH11, GSN, COL15A1, FBN2, TTLL12, TMEM212, ART3, ALAS2, ZNF398, UBQLN1, WWOX, HCLS1, FAM219B, CERS4, CCDC93, HEXA, DNAJC5B, MND1, TRAP1, FTH1,
WDR36, THAP6, SMARCAL1, S100A3, ONECUT1, WDR75, SMIM19, HM13, POMP, EI24, QTRT2, ACVR1, AMER2, ANG, DOHH, KIF5C, MIR184, ZNRF1, ACAP2, PCDH1, STRN3, GDF5, TTC39B, WWP1, ACTA1,
BEND4, MAPK8, TUBGCP3, GCNT1, RNASEL, TBK1, VPS13D, LRRK1, ANKRD33, PHTF2, GPAM, LOC100505767, ZNF217, TSC1, GID4, WRNIP1, GNB1L, CYTH3, C6orf136, ZNF519, OTULIN, AXIN1, TRIM8, ADCYAP1R1, GBP3,
THAP12, CAP1, PGM2, MTM1, ADAM30, NR1D1, PPP1R9B, GLRX5, FSCN1, NRG4, IPMK, FADD, PRKAR2A, GPR85, YME1L1, NABP1, BLCAP, NFIX, GNPTAB, PLOD1, E2F6, SNED1, LIM2, COL4A2, SNX31,
C10orf90, NEK4, CSRP1, SFMBT1, ARG2, CRELD1, RHEBL1, PRCC, GSDMC, EFEMP2, BCOR, XRCC3, ATP1B3, ABCG2, DDHD1, ITM2B, JADE1, ZYG11B, SNAP23, SEC14L2, DUSP11, HNRNPD, SPRY4, EML6, MTUS2,
TMED2, ADIPOQ, OR2D2, SEPTIN11, AKT3, VPS4B, NRG1, CSK, NMT1, METTL9, RCAN1, DNAH5, CHD1, CFTR, HLA-DMA, DOT1L, SLC51B, TPM4, GALNT13, LRIG1, NUDT18, NDEL1, CCNK, JMJD1C, SNX16,
ATG4C, PRPF3, UROC1, CEBPA, AKT1S1, HINFP, SLC22A5, DNAH8, NVL, BPNT1, COG2, RABGEF1, ATP6V0A1, UGGT2, POC1B, DFFA, DOLPP1, ANKRD50, ABL1, MALT1, MYLIP, ZNF566, H2BC12, FGFR1, KCNK15,
ATOH1, PHOSPHO1, SNX14, TMEM267, MIX23, ABHD17C, GGA1, ACSL5, TRIB2, GCGR, HSPA5, ARHGDIA, ERP29, WDR1, ETFB, NEDD4, KBTBD12, ISCA1, ARID1A, FSAF1, DTD2, NANP, KANSL2, BCL7B, RRAS,
GTF2A1, DBI, LZTS2, SIN3B, MPP2, MIR129-2, FPR1, PIKFYVE, KATNAL1, NAMPT, KSR1, APOC2, SRP19, TARBP2, MYLK, SLC44A1, TACC3, CAMK1D, TMEM231, SUGP2, CAPSL, NGLY1, CNST, ADAMTS8, BLTP3B,
EVA1C, HNRNPUL2, PLCB4, MUM1, LSM11, CIAO3, PSENEN, GLS2, CYB5A, CABP4, USP24, LRP5, CDKN2C, SOX5, SQSTM1, SESN2, POLD4, STAT1, ACSL1, ST7L, PHKB, TMEM87B, EGLN3, TOX4, NCAPD3,
LOC100129361, IGFBP7, KITLG, TSACC, EVX1, PRKCSH, KLF13, RNGTT, TFRC, RNF125, RCSD1, SASH1, KLHL27, NANOG, G0S2, MYCBP, PUS1, PKMYT1, TRAIP, APOOL, PPP1R9A, CLCA1, STRA8, OR6S1, BORCS6,
COQ8A, NOTCH3, SELENOT, TRAK1, RSBN1, C9orf72, TM2D1, NCOR2, ZNF205, CRH, HIVEP1, POLG, RRAGA, STAMBPL1, ORAI1, BBS2, BRD3, AZI2, SENP2, C17orf78, TUBA3E, TUBB, ZSWIM6, UBP1, PPP6R3,
RNFT1, UCK2, CELF5, GIT2, PRMT2, MS4A2, SRP72, NENF, CACNA1A, PPP1R1C, TERF2, EXTL2, RPL4, GNA13, MCTS2, LENG8, YAE1, ZDHHC17, OXNAD1, CDH5, NT5C3B, PCBP2, XKR7, SELENOI, PRKAR2B,
GCC2, ATP5IF1, DOK1, HOOK3, NDST1, HIPK2, IGFBP4, MCRS1, CYP4F2, SLA, SMIM20, HSD17B12, GSE1, DDIT4, SAXO5, IFI44L, PPP2R2A, PRKCG, PPIL4, FBXL15, PPP3CA, ELMOD2, FKBP6, GSX2, MID1,
SDHA, HSD11B1, SF1, TBC1D7, ASAP2, LILRB3, ZNF7, BMF, ATP10D, STMN1, MGAT5, FBXO7, HADH, ADPRHL1, TIGD4, TMEM86B, CDC42BPG, NMNAT2, BKGD, EPAS1, IKBKE, SLC25A26, AOX1, FRMD6, PRPF40A,
CDCA7, MSL1, BACH1, CBX3, MRC1, LEF1, SGO2
